Organism: Homo sapiens
Source: Enrichr library Virus-Host PPI P-HIPSTer 2020
Set type: human proteins that interact, or are predicted to interact, with a virus or viral protein
Resource: http://phipster.org/

Genes (75):
- AHCY (adenosylhomocysteinase)
- AK7 (adenylate kinase 7)
- AP2A1 (adaptor related protein complex 2 subunit alpha 1)
- ATM (ATM serine/threonine kinase)
- BDH1 (3-hydroxybutyrate dehydrogenase 1)
- BDH2 (3-hydroxybutyrate dehydrogenase 2)
- BRCA1 (BRCA1 DNA repair associated)
- CBR4 (carbonyl reductase 4)
- DECR1 (2,4-dienoyl-CoA reductase 1)
- DECR2 (2,4-dienoyl-CoA reductase 2)
- DHRS1 (dehydrogenase/reductase 1)
- DHRS11 (dehydrogenase/reductase 11)
- DHRS13 (dehydrogenase/reductase 13)
- DHRS3 (dehydrogenase/reductase 3)
- DHRS4 (dehydrogenase/reductase 4)
- DHRS4L1 (dehydrogenase/reductase 4 like 1 (pseudogene))
- DHRS4L2 (dehydrogenase/reductase 4 like 2)
- DHRS7 (dehydrogenase/reductase 7)
- DHRS7B (dehydrogenase/reductase 7B)
- DHRS7C (dehydrogenase/reductase 7C)
- DHRS9 (dehydrogenase/reductase 9)
- FAR1 (fatty acyl-CoA reductase 1)
- FAR2 (fatty acyl-CoA reductase 2)
- FASN (fatty acid synthase)
- GALE (UDP-galactose-4-epimerase)
- GFUS (GDP-L-fucose synthase)
- GMDS (GDP-mannose 4,6-dehydratase)
- GRB2 (growth factor receptor bound protein 2)
- HDAC1 (histone deacetylase 1)
- HPGD (15-hydroxyprostaglandin dehydrogenase)
- HSD11B1L (hydroxysteroid 11-beta dehydrogenase 1 like)
- HSD11B2 (hydroxysteroid 11-beta dehydrogenase 2)
- HSD17B10 (hydroxysteroid 17-beta dehydrogenase 10)
- HSD17B12 (hydroxysteroid 17-beta dehydrogenase 12)
- HSD17B13 (hydroxysteroid 17-beta dehydrogenase 13)
- HSD17B2 (hydroxysteroid 17-beta dehydrogenase 2)
- HSD17B3 (hydroxysteroid 17-beta dehydrogenase 3)
- HSD17B6 (hydroxysteroid 17-beta dehydrogenase 6)
- HSD17B7 (hydroxysteroid 17-beta dehydrogenase 7)
- HSD17B8 (hydroxysteroid 17-beta dehydrogenase 8)
- HSD3B1 (hydroxy-delta-5-steroid dehydrogenase, 3 beta- and steroid delta-isomerase 1)
- HSD3B2 (hydroxy-delta-5-steroid dehydrogenase, 3 beta- and steroid delta-isomerase 2)
- HSD3B7 (hydroxy-delta-5-steroid dehydrogenase, 3 beta- and steroid delta-isomerase 7)
- HSDL1 (hydroxysteroid dehydrogenase like 1)
- HSDL2 (hydroxysteroid dehydrogenase like 2)
- KDSR (3-ketodihydrosphingosine reductase)
- MAT2B (methionine adenosyltransferase 2 non-catalytic beta subunit)
- NDUFA9 (NADH:ubiquinone oxidoreductase subunit A9)
- NMRAL1 (NmrA like redox sensor 1)
- NSDHL (NAD(P) dependent 3-beta-hydroxysteroid dehydrogenase NSDHL)
- PAICS (phosphoribosylaminoimidazole carboxylase and phosphoribosylaminoimidazolesuccinocarboxamide synthase)
- PECR (peroxisomal trans-2-enoyl-CoA reductase)
- PFAS (phosphoribosylformylglycinamidine synthase)
- RDH10 (retinol dehydrogenase 10)
- RDH11 (retinol dehydrogenase 11)
- RDH12 (retinol dehydrogenase 12)
- RDH13 (retinol dehydrogenase 13)
- RDH14 (retinol dehydrogenase 14)
- RDH16 (retinol dehydrogenase 16)
- RDH5 (retinol dehydrogenase 5)
- RDH8 (retinol dehydrogenase 8)
- SCCPDH (saccharopine dehydrogenase (putative))
- SDR16C5 (short chain dehydrogenase/reductase family 16C member 5)
- SDR42E1 (short chain dehydrogenase/reductase family 42E, member 1)
- SDR42E2 (short chain dehydrogenase/reductase family 42E, member 2)
- SDR9C7 (short chain dehydrogenase/reductase family 9C member 7)
- SIRT1 (sirtuin 1)
- SRC (SRC proto-oncogene, non-receptor tyrosine kinase)
- STAT1 (signal transducer and activator of transcription 1)
- STAT3 (signal transducer and activator of transcription 3)
- TDH (L-threonine dehydrogenase (pseudogene))
- TGDS (TDP-glucose 4,6-dehydratase)
- UXS1 (UDP-glucuronate decarboxylase 1)
- VCP (valosin containing protein)
- WWOX (WW domain containing oxidoreductase)

Gene list: Cowpox virus CPXV182 protein (gene: CPXV182 CDS)
